Organism: Schizosaccharomyces pombe
Source: PomBase single-locus phenotype annotations

Genes whose perturbation gives this phenotype (16):
- bub1 (protein kinase Bub1): bub1delta (deletion, reporter gene assay) PMID:15509783
- bub3 (mitotic spindle checkpoint WD repeat protein Bub3): bub3delta (deletion, reporter gene assay) PMID:15509783
- cdc1 (DNA-directed DNA polymerase delta subunit Cdc1): mis1-223 (unknown, Not assayed or wild type, Plasmid maintenance assay) PMID:7865880; mis1-64 (unknown, Not assayed or wild type, Plasmid maintenance assay) PMID:7865880
- hsk1 (Dbf4(Dfp1)-dependent protein kinase Hsk1): hsk1-1312 (amino_acid_mutation, Not assayed or wild type, Other) PMID:18799612
- mad3 (mitotic spindle checkpoint protein Mad3): mad3delta (deletion, reporter gene assay) PMID:15509783
- mcm4 (MCM DNA helicase complex subunit Mcm4): cdc21-M68 (unknown, Not assayed or wild type, Plasmid maintenance assay) PMID:1454522
- mcm6 (MCM DNA helicase complex subunit Mcm6): mis5-268 (unknown, Not assayed or wild type, Plasmid maintenance assay) PMID:7865880
- mis12 (MIS12/MIND complex Mis12): mis12-537 (amino_acid_mutation, Not assayed or wild type, Plasmid maintenance assay) PMID:7865880
- mis3 (rRNA-processing protein Mis3): mis3-224 (amino_acid_mutation, Not assayed or wild type, Plasmid maintenance assay) PMID:7865880
- mis4 (adherin Mis4): mis4-242 (amino_acid_mutation, Not assayed or wild type, Plasmid maintenance assay) PMID:7865880
- mis6 (centromere connector protein mis6): mis6-302 (amino_acid_mutation, Not assayed or wild type, Plasmid maintenance assay) PMID:7865880
- orc5 (origin recognition complex subunit Orc5): orc5-H37 (amino_acid_mutation, Not assayed or wild type, cell growth assay) PMID:18414064; orc5-H19 (amino_acid_mutation, Not assayed or wild type, cell growth assay) PMID:18414064
- prp2 (U2 small nuclear RNA auxiliary factor small subunit, U2AF-59): mis11-453 (amino_acid_mutation, Not assayed or wild type, Plasmid maintenance assay) PMID:7865880
- rad51 (RecA family recombinase RAD51): rad51delta (deletion, Plasmid maintenance assay) PMID:18923422
- spt6 (transcription elongation factor Spt6): spt6-1 (partial_amino_acid_deletion, Not assayed or wild type, Plasmid maintenance assay) PMID:21844224
- top2 (DNA topoisomerase II): top2-191 (unknown, Not assayed or wild type, Other) PMID:15957215

Phenotype: increased plasmid loss
A cell phenotype observed in the vegetative growth phase of the life cycle in which plasmids are lost at a higher frequency than normal. Plasmid loss occurs when one or both daughter cells do not inherit copies of a plasmid from the mother cell, and may result from failure of plasmid replication or segregation.
Identifier: FYPO:0000786
Synonyms: increased plasmid loss during vegetative growth
Parent terms: is a abnormal vegetative cell phenotype
